Curated Gene Ontology annotations of one organism
Evidence codes: EXP inferred from experiment; IMP mutant phenotype; ISS sequence or structural similarity

dolichol-linked oligosaccharide biosynthetic process (biological process, GO:0006488)
- ALG8 (Dolichyl pyrophosphate Glc1Man9GlcNAc2 alpha-1,3-glucosyltransferase): involved in, ISS

iron-sulfur cluster assembly (biological process, GO:0016226)
- NAR1 (Cytosolic Fe-S cluster assembly factor NAR1): involved in, ISS

peptide catabolic process (biological process, GO:0043171)
- CHGG_07133 (Leucine aminopeptidase 2): involved in, ISS

positive regulation of autophagosome assembly (biological process, GO:2000786)
- CHGG_03967 (AB hydrolase-1 domain-containing protein): involved in, IMP PMID:25495476

protein N-linked glycosylation (biological process, GO:0006487)
- ALG8: involved in, ISS

Fanconi anaemia nuclear complex (cellular component, GO:0043240)
- CHGG_00169 (Major facilitator superfamily (MFS) profile domain-containing protein): part of, ISS

Set1C/COMPASS complex (cellular component, GO:0048188)
- SET1 (Histone-lysine N-methyltransferase, H3 lysine-4 specific): part of, ISS

cytoplasm (cellular component, GO:0005737)
- IML2 (Inclusion body clearance protein IML2): located in, ISS
- SFH5 (Phosphatidylinositol transfer protein SFH5): located in, ISS
- BUD32 (EKC/KEOPS complex subunit BUD32): located in, ISS
- veA (Developmental and secondary metabolism regulator veA): located in, ISS
- CPA1 (Carbamoyl phosphate synthase arginine-specific small chain): located in, ISS
- ATG4 (Probable cysteine protease ATG4): located in, ISS
- BCP1 (Protein BCP1): located in, ISS
- DUS3 (tRNA-dihydrouridine(47) synthase [NAD(P)(+)]): located in, ISS
- ATG1 (Serine/threonine-protein kinase ATG1): located in, ISS
- CHGG_07133: located in, ISS
- velB (Velvet complex subunit B): located in, ISS

endoplasmic reticulum membrane (cellular component, GO:0005789)
- ATG2 (Autophagy-related protein 2): located in, ISS
- SFH5: located in, ISS
- ALG8: located in, ISS; is active in, ISS
- SEC11 (Signal peptidase complex catalytic subunit SEC11): located in, ISS

mitochondrial inner membrane (cellular component, GO:0005743)
- ATM1 (Iron-sulfur clusters transporter ATM1, mitochondrial): located in, ISS

mitochondrial matrix (cellular component, GO:0005759)
- CAF17 (Iron-sulfur cluster assembly factor IBA57 homolog, mitochondrial): located in, ISS

nucleus (cellular component, GO:0005634)
- IML2: located in, ISS
- MPH1 (ATP-dependent DNA helicase MPH1): located in, ISS
- laeA (Protein-methionine methyltransferase laeA): located in, ISS
- BUD32: located in, ISS
- veA: located in, ISS
- ATG4: located in, ISS
- BCP1: located in, ISS
- DUS3: located in, ISS
- CHGG_07133: located in, ISS
- RAI1 (Decapping nuclease RAI1): located in, ISS
- velB: located in, ISS

phagophore assembly site (cellular component, GO:0000407)
- ATG4: located in, ISS

phagophore assembly site membrane (cellular component, GO:0034045)
- ATG2: located in, ISS
- ATG1: located in, ISS

vacuolar membrane (cellular component, GO:0005774)
- ATG8 (Autophagy-related protein 8): located in, ISS
- CHGG_07336 (Vacuolar membrane protease): located in, ISS

3'-5' DNA helicase activity (molecular function, GO:0043138)
- MPH1: enables, ISS

4-hydroxy-4-methyl-2-oxoglutarate aldolase activity (molecular function, GO:0047443)
- cghB (4-hydroxy-4-methyl-2-oxoglutarate aldolase cghB): enables, EXP PMID:26360642

ATP hydrolysis activity (molecular function, GO:0016887)
- MPH1: enables, ISS
- RRP3 (ATP-dependent rRNA helicase RRP3): enables, ISS
- SPB4 (ATP-dependent rRNA helicase SPB4): enables, ISS

RNA NAD+-cap (NAD+-forming) hydrolase activity (molecular function, GO:0110152)
- RAI1: enables, ISS

RNA binding (molecular function, GO:0003723)
- SET1: enables, ISS

aminopeptidase activity (molecular function, GO:0004177)
- CHGG_07133: enables, ISS

carbamoyl-phosphate synthase (glutamine-hydrolyzing) activity (molecular function, GO:0004088)
- CPA1: enables, ISS

chromatin binding (molecular function, GO:0003682)
- CHGG_00169: enables, ISS

dolichyl pyrophosphate Glc1Man9GlcNAc2 alpha-1,3-glucosyltransferase activity (molecular function, GO:0042283)
- ALG8: enables, ISS

epoxide hydrolase activity (molecular function, GO:0004301)
- CHGG_07133: enables, ISS

glutaminase activity (molecular function, GO:0004359)
- CPA1: enables, ISS

histone H3K4 trimethyltransferase activity (molecular function, GO:0140999)
- SET1: enables, ISS

iron-sulfur cluster binding (molecular function, GO:0051536)
- NAR1: enables, ISS

mRNA dihydrouridine synthase activity (molecular function, GO:0106414)
- DUS3: enables, ISS

protein serine kinase activity (molecular function, GO:0106310)
- BUD32: enables, ISS
- HOG1 (Mitogen-activated protein kinase HOG1): enables, ISS
- ATG1: enables, ISS

signal peptidase activity (molecular function, GO:0009003)
- SEC11: enables, ISS

zinc ion binding (molecular function, GO:0008270)
- CHGG_07133: enables, ISS

Organism: Chaetomium globosum CBS 148.51
